# regulation of macroautophagy (GO:0016241)

Organism: Caenorhabditis elegans
Source: WormEnrichr library GO Biological Process AutoRIF
Set type: genes linked to the term through PubMed papers that mention both

Genes (87):
epg-5 mml-1 pdr-1 ikke-1 dkf-1 let-363 pha-4 eat-2 nhr-62 nhr-80 sqst-1 ero-1 nprl-2 spr-4 par-5 rpn-6.1 daf-2 daf-16 T12G3.6 atg-18 daf-3 mafr-1 daf-18 lin-35 aak-2
egl-4 mxl-2 maf-1 daf-15 oxi-1 pgl-3 pgl-1 atg-16.2 bec-1 tcer-1 mrpl-36 hlh-30 atg-16.1 rpn-7 epg-6 pbs-3 rpn-10 spr-5 rpt-6 prmt-1 cdc-48.1 lars-1 exc-9 lipl-4 pbs-6
ins-18 pcm-1 rabx-5 rheb-1 anmt-1 mdl-1 sepa-1 epg-2 rab-7 epg-7 atg-4.2 lgg-2 atg-5 skn-1 daf-12 ipla-2 age-1 mtm-3 elt-2 exo-3 apn-1 rpl-37A ain-1 rab-5 rpn-9
lgg-1 tomm-7 dnj-27 atg-4.1 atfs-1 ced-10 sir-2.1 nhr-49 atg-2 atg-13 xbp-1 tald-1
